# embryonic/larval intrasegmental apodeme

Organism: Drosophila melanogaster
Source: Alliance of Genome Resources curated wild-type expression

An embryonic/larval apodeme that is located within a segment, not at the boundary between segments.

Genes expressed here (2):
- alien (alien): (embryonic stage, protein expression) PMID:8817453
- betaTub56D (beta-Tubulin at 56D): (embryonic stage 15, in situ reporter) PMID:8408299; (embryonic stage 13, in situ reporter) PMID:8408299; 2 more

Identifier: FBbt:00001016
Synonyms: ina
Parent terms: is a larval apodeme
Child terms with annotated genes: embryonic/larval A1-7 intrasegmental apodeme 1 (2); embryonic/larval A1-7 intrasegmental apodeme 2 (2); embryonic/larval A1-7 pleural external apodeme (1)
